Organism: Xenopus tropicalis
Source: Gene Ontology annotations
Aspect: biological process
Evidence codes: IBA biological aspect of ancestor; IEA electronic annotation; IMP mutant phenotype; ISS sequence or structural similarity

Genes annotated directly (5):
- foxo1 (forkhead box O1): acts upstream of or within, ISS PMID:22510882
- id3 (inhibitor of DNA binding 3, HLH protein): acts upstream of or within, IEA; ISS
- osr1 (odd-skipped related transcription factor 1): acts upstream of or within, ISS; IEA
- ventx1.2 (VENT homeobox 1, gene 2): acts upstream of or within, IMP PMID:12050139
- znf703 (zinc finger protein 703): acts upstream of or within, ISS | involved in, IBA

Genes annotated directly: acts upstream of or within, ISS (27):
bap1 birc5 birc5l foxa4 foxd1 foxd3 foxd4l1 foxn3 hes1 hes4 hes7 hesx1 hey1 hhex irx1 loxl2 ncor1 nfil3 nr2c1 pou5f3.2 pou5f3.3 prmt6 setdb2 sox14 sox3
tfap2b zgpat

Genes annotated directly: acts upstream of or within, IEA (48):
- bend5 (BEN domain containing 5)
- bptf (bromodomain PHD finger transcription factor)
- cbx4 (chromobox 4)
- chd8 (chromodomain helicase DNA binding protein 8)
- dmap1 (DNA methyltransferase 1 associated protein 1)
- e2f7 (E2F transcription factor 7)
- e2f8 (E2F transcription factor 8)
- elk3 (ELK3, ETS transcription factor)
- elk4 (ETS transcription factor ELK4)
- foxk2 (forkhead box K2)
- hinfp (histone H4 transcription factor)
- hivep1 (HIVEP zinc finger 1)
- id2 (inhibitor of DNA binding 2)
- id4 (inhibitor of DNA binding 4, HLH protein)
- LOC100485719 (uncharacterized LOC100485719)
- LOC100490559 (oocyte zinc finger protein XlCOF29-like)
- LOC100493797 (oocyte zinc finger protein XlCOF7.1)
- LOC105945411 (zinc finger protein 615-like)
- LOC448531 (programmed cell death 4 like)
- mecom (MDS1 and EVI1 complex locus)
- mecp2 (methyl-CpG binding protein 2)
- nab1 (NGFI-A binding protein 1)
- nab2 (NGFI-A binding protein 2 (EGR1 binding protein 2))
- nacc1 (nucleus accumbens associated 1, BEN and BTB (POZ) domain containing)
- nacc2 (NACC family member 2, BEN and BTB (POZ) domain containing)
- nelfb (negative elongation factor complex member B)
- nelfcd (negative elongation factor complex member C/D)
- nr0b2 (nuclear receptor subfamily 0 group B member 2)
- nr1d1 (nuclear receptor subfamily 1 group D member 1)
- ovol2 (ovo like zinc finger 2)
- ovol3 (ovo-like zinc finger 3)
- pcgf6 (polycomb group ring finger 6)
- pdcd4 (programmed cell death 4)
- phf12 (PHD finger protein 12)
- pphln1 (periphilin 1)
- prdm16 (PR domain 16)
- prdm6 (PR domain 6)
- runx2 (RUNX family transcription factor 2)
- tbx21 (T-box 21)
- XB5732857 (provisional ortholog of predicted gene 15246)
- zc3h4 (zinc finger CCCH-type containing 4)
- zc3h6 (zinc finger CCCH type containing 6)
- zmynd11 (zinc finger MYND-type containing 11)
- zmynd15 (zinc finger, MYND-type containing 15)
- zmynd8 (zinc finger, MYND-type containing 8)
- znf423 (zinc finger protein 423)
- znf585bl (zinc finger protein 585B like)
- znf865 (zinc finger protein 865)

Genes annotated directly: acts upstream of or within, IEA | involved in, IBA (7):
cbfa2t2, cbfa2t3, cipc, daxx, ring1, runx1t1, sap18

Genes annotated directly: involved in, IBA (46):
- phc3 (polyhomeotic homolog 3)
- mterf3 (mitochondrial transcription termination factor 3)
- rest (RE1 silencing transcription factor)
- l3mbtl3 (L3MBTL3, histone methyl-lysine binding protein)
- bahd1 (bromo adjacent homology domain containing 1)
- sfmbt1 (Scm like with four mbt domains 1)
- cirsr (corepressor of RBPJ and splicing regulator)
- rcor2 (REST corepressor 2)
- mdfi (MyoD family inhibitor)
- scmh1 (Scm polycomb group protein homolog 1)
- mideas (mitotic deacetylase associated SANT domain protein)
- rcor1 (REST corepressor 1)
- cry2 (cryptochrome circadian regulator 2)
- kctd15 (potassium channel tetramerization domain containing 15)
- scml2 (Scm polycomb group protein like 2)
- dnmt3a (DNA (cytosine-5-)-methyltransferase 3 alpha)
- l3mbtl1 (L3MBTL1, histone methyl-lysine binding protein)
- mdfic (MyoD family inhibitor domain containing)
- hmx1 (H6 family homeobox 1)
- spindoc (spindlin interactor and repressor of chromatin binding)
- ciart (circadian associated repressor of transcription)
- smarce1 (SWI/SNF related BAF chromatin remodeling complex subunit E1)
- kdm8 (lysine (K)-specific demethylase 8)
- znf503 (zinc finger protein 503)
- cry1 (cryptochrome circadian regulator 1)
- basp1 (brain abundant membrane attached signal protein 1)
- smyd1 (SET and MYND domain containing 1)
- samd7 (sterile alpha motif domain containing 7)
- phc1 (polyhomeotic homolog 1)
- phc2 (polyhomeotic homolog 2)
- scml4 (Scm polycomb group protein like 4)
- l3mbtl2 (L3MBTL2, polycomb repressive complex 1 subunit)
- rcor3 (REST corepressor 3)
- trerf1 (transcriptional regulating factor 1)
- ccdc85b (coiled-coil domain containing 85B)
- znf318 (zinc finger protein 318)
- sbno2 (strawberry notch homolog 2)
- cry4 (cryptochrome 4)
- smyd3 (SET and MYND domain containing 3)
- mael (maelstrom spermatogenic transposon silencer)
- sfmbt2 (Scm like with four mbt domains 2)
- sirt1 (sirtuin 1)
- vgll4 (vestigial like family member 4)
- LOC116406756 (transcription cofactor vestigial-like protein 4)
- gmnn (geminin, DNA replication inhibitor)
- smyd2 (SET and MYND domain containing 2)

Further genes annotated to more specific terms (210):
atxn1l, aurkb, bcor, bcorl1, bend3, bhlhe40, bhlhe41, bmi1, brms1, brms1l, cabin1, cbx6, cbx7, cbx8, cdc73, cnot1, cpeb3, ctnnbip1, ctr9, ddit3, dlst, dnajb4, dr1, drap1, eed,
ehmt1, ehmt2, esr-5, flcn, gata1, gata2, gata3, gata4, gata5, gata6, gatad2a, gatad2b, gzf1, hdac3, hdac4, hdac5, hdac7, helt, hes2, hes3, hes5, hes5.10, hes5.2, hes5.3, hes5.4,
hes5.5, hes5.7, hes5.8, hes5.9, hes6, hes6.2, hes7.2, hexim1, hey2, hic1, hic2, impact, insm1, insm2, irx3, kank2, kcnip3, kdm1a, lbx1, ldb1, ldb2, lin37, LOC100216020, LOC100485704, LOC100486155,
LOC100486202, LOC100486443, LOC100488076, LOC100493516, LOC101730425, LOC101730917, LOC101731131, LOC101731177, LOC101731631, LOC101731710, LOC101731727, LOC101731927, LOC101733186, LOC101733242, LOC101733652, LOC105945500, LOC105947729, LOC108644510, LOC108644779, LOC108645272, LOC108647920, LOC108648780, LOC116407567, LOC116408883, LOC116410816,
LOC116411484, LOC116411532, LOC116411608, LOC116411612, LOC549508, lrrfip1, lyar, macroh2a1, macroh2a2, maf1, maz, mbd2, mbd3, mier1, mier2, mier3, mta1, mta2, mxd1, n4bp2l2, ncor2, nelfa, nelfe, nfx1, nr0b1,
nr1d2, nr1h2, nr1h4, nr1h5, nr1i2, nr1i3, nr2e1, nr2f1, nr2f6, nrip1, osr2, paf1, patz1, pcgf1, pcgf2, per1, per2, per3, pias1, pias3, ppara, ppard, pparg, prdm1, rbpj,
ripply2.2, ripply3, rnf168, rreb1, sall1, sap130, sap30l, scaf4, sema4d, sin3a, sin3b, sirt6, ski, skil, skor1, skor2, sox1, sox10, sox11, sox12, sox15, sox2, sox21, sox4, sox8,
sox9, spdef, suds3, sufu, supt4h1, syngr2, taf3, tcf21, tgif1, tgif2, thra, thrb, uri1, uxt, vdr, wdr82, wt1, wwp2, XB5772961, XB5970036, zbtb26, zbtb41, zbtb42, zbtb48, zeb1,
zeb2, zfpm1, zfpm2, zhx2, znf182, znf33b, znf44, znf585a, znf613l, znf649

GO term: negative regulation of DNA-templated transcription
Any process that stops, prevents, or reduces the frequency, rate or extent of cellular DNA-templated transcription.
Identifier: GO:0045892
Synonyms: down regulation of transcription, DNA-dependent; down-regulation of transcription, DNA-dependent; downregulation of transcription, DNA-dependent; negative regulation of cellular transcription, DNA-dependent; negative regulation of transcription, DNA-dependent; negative regulation of transcription, DNA-templated
Parent terms: is a regulation of DNA-templated transcription; is a negative regulation of RNA biosynthetic process
Regulates: negatively regulates DNA-templated transcription
Child terms with annotated genes: negative regulation of transcription by RNA polymerase II (230); negative regulation of transcription by RNA polymerase I (2); negative regulation of transcription by RNA polymerase III (1); negative regulation of DNA-templated transcription, elongation (9); negative regulation of termination of DNA-templated transcription (1); negative regulation of lncRNA transcription (1)
